abnormal nodose ganglion morphology
Mus musculus (genes given as human orthologs), Harmonizome dataset MPO Gene-Phenotype Associations

any structural anomaly of the large group of sensory neuron cell bodies, anterior to the jugular vein, associated with the vagus nerve (tenth cranial nerve) (Mammalian Phenotype Ontology, MP_0001087)

Link: http://www.informatics.jax.org/searches/Phat.cgi?id=MP:0001087
Set type: phenotype
Association: gene-phenotype associations from phenotyping studies of knockout mice
Measurement: association by various assays depending on phenotype

Genes (12):
- NRG1 (neuregulin 1)
- PHOX2B (paired like homeobox 2B)
- SOX10 (SRY-box transcription factor 10)
- NTF4 (neurotrophin 4)
- GFRA1 (GDNF family receptor alpha 1)
- ERBB3 (erb-b2 receptor tyrosine kinase 3)
- PHOX2A (paired like homeobox 2A)
- NTF3 (neurotrophin 3)
- NTRK2 (neurotrophic receptor tyrosine kinase 2)
- NTRK3 (neurotrophic receptor tyrosine kinase 3)
- CHRD (chordin)
- BDNF (brain derived neurotrophic factor)
